Organism: Homo sapiens
Source: Enrichr library Rummagene signatures
Set type: gene sets mined from supplementary tables of open-access papers
Resource: https://rummagene.com/

Labelled up (244):
CCR3 EHD3 UGT3A2 ALDH1A1 PRRG1 ESAM PTPRF ANKRD34A FAM171A1 TPD52L1 UCHL1 ZNF488 GRAP2 TSPAN13 CIB2 CGN BCAM ADAMTS7 ANKRD6 FST MORC4 LIF ZNF121 PXDN PLS3
CKB NBEA ANKEF1 MEIOC CERS4 MAST1 PCNX2 LRFN3 BAMBI CTSF PRICKLE1 MPP2 CRYGD AMIGO2 BMERB1 CACNB3 IFIT2 SLC4A11 DLG3 ZNF287 EFNA1 FAM171A2 TSPAN33 HPGDS BEX2
RAB39B COPZ2 SIDT1 FNBP1L MLLT11 ITM2A P3H3 MATCAP2 ATP1A3 RNF150 DZIP1 CORO6 HYKK GPR173 CCDC85C MISP3 ADAMTS6 SNPH STXBP6 SNTA1 IFT43 SMARCA1 FAM184A ARMCX2 BACH2
TSKU ENPP5 OLIG2 DUSP15 DNAAF3 GMPR CD52 RASD2 ARHGEF25 FAM229B NOG FBXO16 PAIP2B FSD1 KRT1 PCGF2 DPF1 FHL1 MOCS1 UNC13B TMEM98 ABCA3 TTYH1 TMEM25 CD22
NUDT10 GRIK5 NFATC4 KCTD17 TNNI3 TCF15 HOPX CGREF1 ABCB1 SLC18B1 MAOA CNN3 UGT3A1 CYP4F22 PACSIN1 WSCD1 PROCR AASS PBX1 NALF2 MAMLD1 GYPA SLITRK5 GSTM3 DDN
CCDC136 METRN CASTOR1 KLC2 TMEM63C CA11 GFI1B SV2A APBB1 PTPRU CLDN10 CCR8 SYCP2L RAB11FIP5 NUP62CL SCUBE1 LAYN RTN2 MAGI1 SEMA4G NDN DNAJC12 TRIM46 UQCRH GIPR
ARG2 ASIC1 SPACA6 GXYLT2 TMCC2 SALL2 PRR15 FEV ADGRL1 MMP16 PPP1R14C DHRS9 SLC16A2 SLC8A3 A1BG UQCRHL PSD MAPRE3 PRAF2 CCDC24 LEF1 SYT5 ETNK2 CAND2 MDH1B
PEG10 TUBB4A LRCH2 VAMP5 GIPC1 SLC25A23 TMEM200A TCEA3 GNG11 SLC22A17 FBLN5 AMOT CCR7 FCER1A STK33 VANGL2 PFN2 ATL1 FCMR HIP1R CPNE7 SLC7A3 NRXN2 TRIP10 FZD7
BCAN SLC25A27 NAP1L3 SCAMP5 ZNF462 MAP3K10 IRS1 LYPD6 CLIP3 ZFHX2 SLC44A2 LDB2 MYL4 SEMA3A GYPB SPINK2 PECR JCHAIN TSPAN7 NYNRIN NLGN2 TMEM38A DNM1 MFAP2 VSIG10L
OTUD7B REEP2 MLF1 ZNF853 TBC1D19 RAB11FIP4 SERPING1 CDR2L SH3BGRL2 LDOC1 MAGEE1 SYTL2 NUDT11 MAP1A BEX1 GYPE ARL10 PPARGC1A DTX3

Gene list: PMC6745919-hs9-3-e270-s001.xlsx-Supplemental Table 2-SAHA Up
Study: PMC6745919
